# GO0006829 zinc ion transport

Organism: Mus musculus
Source: miEAA, miRWalk GO mature

microRNAs (14):
- mmu-miR-30e-5p
- mmu-miR-149-5p
- mmu-miR-24-3p
- mmu-miR-34b-5p
- mmu-miR-15a-5p
- mmu-miR-26a-5p
- mmu-miR-758-3p
- mmu-miR-136-5p
- mmu-miR-301b-3p
- mmu-miR-425-5p
- mmu-miR-17-5p
- mmu-miR-190a-5p
- mmu-miR-297a-5p
- mmu-miR-9-5p
